periplasmic space
Candida albicans SC5314, Gene Ontology annotations

The region between the inner (cytoplasmic) and outer membrane (Gram-negative Bacteria) or cytoplasmic membrane and cell wall (Fungi and Gram-positive Bacteria).

Identifier: GO:0042597
Synonyms: periplasm
Parent terms: is a cellular anatomical structure; part of extracellular region
Child terms with annotated genes: cell wall-bounded periplasmic space (4)
Aspect: cellular component
Evidence codes: IBA biological aspect of ancestor

Genes annotated directly (1):
- CAALFM_CR10170CA (asparaginase): is active in, IBA

Further genes annotated to more specific terms (4):
HEX1, PHO100, PHO112, PHO113
